# synovitis

Organism: Mus musculus
Source: Alliance of Genome Resources disease annotations
Evidence codes: IEA electronic annotation

A connective tissue disease that results in inflammation located in synovial membrane that lines a synovial joint which causes pain and swelling.

Associated genes (16):
- H2-D1 (histocompatibility 2, D region locus 1): implicated via orthology, IEA based on HLA-B (Hsa)
- H2-K1 (histocompatibility 2, K1, K region): implicated via orthology, IEA based on HLA-B (Hsa)
- H2-L (histocompatibility 2, D region locus L): implicated via orthology, IEA based on HLA-B (Hsa)
- H2-M10.1 (histocompatibility 2, M region locus 10.1): implicated via orthology, IEA based on HLA-B (Hsa)
- H2-M10.2 (histocompatibility 2, M region locus 10.2): implicated via orthology, IEA based on HLA-B (Hsa)
- H2-M10.4 (histocompatibility 2, M region locus 10.4): implicated via orthology, IEA based on HLA-B (Hsa)
- H2-M2 (histocompatibility 2, M region locus 2): implicated via orthology, IEA based on HLA-B (Hsa)
- H2-M3 (histocompatibility 2, M region locus 3): implicated via orthology, IEA based on HLA-B (Hsa)
- H2-Q1 (histocompatibility 2, Q region locus 1): implicated via orthology, IEA based on HLA-B (Hsa)
- H2-Q10 (histocompatibility 2, Q region locus 10): implicated via orthology, IEA based on HLA-B (Hsa)
- H2-Q2 (histocompatibility 2, Q region locus 2): implicated via orthology, IEA based on HLA-B (Hsa)
- H2-Q4 (histocompatibility 2, Q region locus 4): implicated via orthology, IEA based on HLA-B (Hsa)
- H2-Q6 (histocompatibility 2, Q region locus 6): implicated via orthology, IEA based on HLA-B (Hsa)
- H2-Q7 (histocompatibility 2, Q region locus 7): implicated via orthology, IEA based on HLA-B (Hsa)
- H2-Q8 (histocompatibility 2, Q region locus 8): implicated via orthology, IEA based on HLA-B (Hsa)
- H2-T23 (histocompatibility 2, T region locus 23): implicated via orthology, IEA based on HLA-B (Hsa)

Further genes annotated to more specific terms (2):
- Nod2 (nucleotide-binding oligomerization domain containing 2)
- Prg4 (proteoglycan 4 (megakaryocyte stimulating factor, articular superficial zone protein))

Identifier: DOID:2703
Synonyms: synovial hypertrophies; Synovial Hypertrophy; Synovial Thickening; synovitides
Parent terms: is a arthropathy; is a connective tissue disease
Child terms with annotated genes: Blau syndrome (1); camptodactyly-arthropathy-coxa vara-pericarditis syndrome (1)
